RPS16
Homo sapiens, Harmonizome dataset Pathway Commons Protein-Protein Interactions

ribosomal protein S16. Ribosomes, the organelles that catalyze protein synthesis, consist of a small 40S subunit and a large 60S subunit. Together these subunits are composed of 4 RNA species and approximately 80 structurally distinct proteins. This gene encodes a ribosomal protein that is a component of the 40S subunit. The protein belongs to the S9P family of ribosomal proteins. It is located in the cytoplasm. As is typical for genes encoding ribosomal proteins, there are multiple processed pseudogenes of this gene dispersed through the genome. [provided by RefSeq, Jul 2008] (NCBI Entrez Gene Database, 6217)

Link: http://www.ncbi.nlm.nih.gov/gene/6217
Set type: interacting protein
Association: protein-protein associations from low-throughput or high-throughput protein-protein interaction data
Measurement: association by data aggregation

Genes (2132):
UPF1, KRT4, STAP2, VIM, NUP205, MVP, RPL36AL, RPLP2, EIF4G1, CDC42EP1, PHB1, MAPRE1, EP400, SNAP29, KRT17, PDLIM7, SLIRP, ARF6, RPL32, KRT85, PSMD11, ECH1, RAG1, MRPS6, OTUD4,
BOLA2, RPL4, ACOT8, ZC3H7B, TRA2A, FARSB, HNRNPF, EXOC3, YWHAE, BYSL, RAB7A, SDHB, H1-3, ARFGAP1, GPI, ANXA7, PRKAA1, PI4KA, SMTN, ABLIM1, SSBP1, TBC1D15, RPL18A, NEXN, FMR1,
NBR1, PRPS2, ACACA, ABHD16A, SART3, MYO1D, PDHB, INSM1, IGSF8, PYCR2, RBBP6, MED12, PURA, HARS1, ARCN1, DIRAS2, PSMG2, PPP3CB, ZNF346, ALPK3, EXOSC2, MAP3K1, H1-10, COQ8A, PSMC2,
FARSA, DECR1, RPL21, RBM3, RBM43, TMSB4X, EPB41, RPL7L1, XPO5, RAD23B, ELAVL1, HBZ, HADHB, YWHAQ, ALDOA, SEC16A, APOE, UACA, EIF3A, POLR2A, CBLB, PRG4, CALML5, ACLY, NCF4,
PUF60, AGL, SBNO2, UBN1, RRP1, XPO1, GCN1, UBTF, HNRNPA1L2, MPP1, WDFY3, PCM1, SRSF3, PPP2R2D, SARS1, CENPV, LRRC47, TPP1, NSUN2, DDX27, UBE2L3, PELP1, MRPL13, SAR1B, ANXA1,
NCOR2, EIF6, NIPSNAP2, SEC22B, BCLAF1, TUBA1B, RANBP2, PFN2, ACTG1, AGPAT1, AURKB, WDR62, HNRNPCL1, SET, RAB11B, G3BP1, KMT2A, KYAT3, TMEM160, UNC80, CYFIP1, ANLN, IRS4, RPL36, KHDRBS1,
CNP, DDX54, NUP155, ACTA1, HNRNPAB, PHB2, SMG1, MYH9, PPID, MRPL14, GNB4, CSNK2B, PTPRH, RBM15, TSR2, PHF20, PCCA, HBG1, TNR, HIRA, TSLIG3A, BAG6, S100A16, MRPS31, KRT16,
SOS1, FAM91A1, MRE11, NOMO2, SLK, SNRNP27, SUCLG1, CUL5, PRMT1, LIMA1, ARF1, MLH1, NAP1L4, MRPS9, MCM3, TAF1, SIK2, DDX39B, FLNC, SMAP2, CPSF2, GNB1L, FIP1L1, BICD1, DYNLL1,
LRRK2, MCM6, TRIM21, FUS, TRADD, POLR2E, RPS6KA1, CC2D1A, XKRX, PRPF31, CD81, VAPA, NDUFA5, INPP4B, SF3B2, ACAT1, RBM12B, RNH1, CLIC2, CDC5L, RBM10, EPC1, RPS4Y1, DLST, DHX57,
MAT2A, PSMC6, GOLGA4, YBX1, SEMG2, TDG, RASSF5, RCBTB1, PTPN11, LRRC59, HSP90B1, EPRS1, PARP1, CAVIN3, DACT1, WWP1, BAHCC1, PSMA3, SRPK1, ELFN1, ATP5F1A, LIMS1, KRT9, MAX, SPTAN1,
KHSRP, DAPK3, APOBEC3C, H2BC11, RPLP0, PKLR, HK1, RCN2, PMS2, RBMXL2, AK2, TOP1, GTF3C4, RNMT, NCBP1, TMED10, TUBB1, GTF3C5, LOX, RALY, S100A11, KLHL12, SEC11C, H2AC25, DDX24,
RASSF1, PICALM, TNPO2, SMC3, SERPINB2, RPL8, STK4, RPTN, SEC11A, TCOF1, MAP3K7, ZC3H4, RRM1, HTATSF1, TNRC6B, SNX19, KRT2, DNAJB5, HNF4A, ABAT, CACYBP, MATN4, ABRA, ANXA6, KLB,
NIPSNAP1, PDLIM5, CCT6A, POP4, SYNE1, VCL, GLRX3, PLEC, ATG2A, SPTLC1, PARVA, DDX3X, SRSF5, CLIC1, SCAP, ZFP91, OLA1, ADAR, SRRM2, TUBB2A, ACER3, SEPTIN11, PDCD10, EIF1B, S100A9,
HSP90AB2P, PSMB1, ULK3, DYNLRB1, MSH5, GNB3, GTF2I, ACSL5, RPSA, PRXL2A, DDX51, SQSTM1, CSTB, LMNA, NRIP1, FRMD6, ACTC1, SF3B1, MRPS23, RPL22, PCK2, PTGES3, GOT1, PRPF4, QPCTL,
AIFM1, SHC1, FERMT3, KRT78, RPL7A, KRT33B, RBFA, CALCOCO2, NEK9, DEK, PGD, FLNB, ERLIN1, STX4, TTC21B, SIPA1L2, EIF5A, RAP1B, CLIC5, U2SURP, PPA1, MARS1, RAB33B, NPM1, FLNA,
H2BC3, APOB, PAICS, AP3D1, LARP4, FDFT1, ASB15, MLEC, PABPC1L, UPF2, ABCC3, PALM2AKAP2, HEATR4, PGM3, PRDX1, NUDT21, GSK3A, IGHG2, TMPRSS11A, HSD17B4, UTP18, SF1, LGMN, DYNC1LI2, GABARAPL2,
WBP2, HRNR, HSPD1, G3BP2, YWHAB, GUCY2F, LMNB1, PDIA3, EIF3L, RPS29, TOR1AIP1, FASTKD1, RPS23, TRIM45, H1-0, MTREX, EWSR1, SEC24B, ASB14, SNRPD1, BMP2K, ITGA5, ZNF354B, USP11, LIN7A,
PUS1, EPB41L5, GSTO1, UBE2O, PRKACA, CUL4A, RPL31, NQO2, STIP1, S100A6, TLN1, GMFB, H1-2, MTOR, DDX42, SLC25A5, GNAI3, SLC25A3, MRPL12, TARS1, DNAJB6, FZR1, PSMB2, SPECC1L, PABPN1,
SRSF7, SCRIB, CAPZA1, RPL18, CHLSN, KPNB1, EGFR, CYP2U1, KIF2A, DUSP15, NME2, HDAC2, TXN2, EXOSC3, PSMA4, EEF2, TARDBP, CLTB, SERPINB13, ABCA1, HSDL2, ACAA1, DDX17, MAP1B, RPS6KA6,
MYO3B, HLA-B, EXOSC4, MYL4, PHF5A, PABPC4, RPL23A, BAG4, MRPS11, FN1, PLOD1, UNC45A, HBA2, TPR, LONP1, ST13, NARS1, RAD21, EMG1, UBAP2L, CCT2, PSME3, NDUFB4, CDK5, RPL11,
NOP58, MIB1, NUP210, DAZAP1, KYNU, GLUD1, HELLS, GSTM1, NOP2, PPP1R12A, TPM2, SPRR1B, NKRF, SUPT16H, MAGI1, EED, MFHAS1, CDK3, FBXO22, PROSER2, FBL, TPM1, NAP1L1, RAB15, ZFHX3,
NAT10, TICAM2, USP7, AGFG1, LUC7L2, MED12L, ZNFX1, PLS3, PRPF38B, PRKCSH, HNRNPH3, SMC6, ARHGEF4, GPR158, AHNAK, MAP3K14, SEPTIN2, PSMA7, DGAT2L7P, HSPA1B, PSMA5, TBC1D2B, CUTA, EEF1B2, SKIC3,
MYH7, ZNF586, NME1, HNRNPA2B1, STAT5B, CYP2C8, TRABD2A, EIF4EBP3, EIF4G3, CDK2, RPS13, HNRNPH1, PLPP2, CPSF7, H2BC13, ARAF, PRKCZ, ECPAS, GAPDH, BICRA, POLR1C, IQSEC1, PPP3CA, KRT18, RPS14,
AIMP1, FNIP1, GEMIN4, RPS5, SHANK2, TIMM50, RDX, DNAJB12, CEP55, HMGB2, CFL1, POM121, H2BC14, RPL12, AMPD1, SEPTIN9, XYLT1, PSMC1, TGM1, MIDEAS, NFIL3, DTD1, LDHB, CSNK2A2, BEND5,
MYL6, NUP107, HNRNPL, TUBG1, PSMC4, LUZP1, DKC1, TRIM41, RAC1, PSMA2, PACS1, H3C2, GNB1, RANGAP1, SEC24C, RPL29, MCTP2, TIA1, MRPS14, HSP90AA1, SCYL2, GFAP, UBA1, AFDN, H2AC20,
ZNF541, PSMD6, EIF3CL, PWP1, ITGAL, S100A8, GOLGA7, RPS11, CYFIP2, AP2A2, CPSF6, PPA2, DYNC1H1, SAR1A, PTCD3, COIL, PRKDC, SLC7A6, KARS1, RPS27, ACTBL2, ALB, BROX, EPN1, RBM8A,
ATAD3A, DNAH8, SRRM1, RFC5, WDR36, MED16, SLC25A6, KCNH2, EPS15L1, NUP153, RANBP6, SMC1A, KPNA2, PSMD3, CPT1A, PPP2R1A, ZNF512B, CUL3, NUDT1, ETV3, AKR1C1, APP, RPL30, YTHDC2, DDX39A,
CAPN5, NASP, FZD10, SMYD4, SRPX, H2AC7, TUBA3C, SETX, SMN2, RPL10, CHD4, TRIM24, UBR4, LLGL1, ATG3, ATIC, ZW10, DDX6, AP4B1, TTN, NOP56, SRSF11, PFKL, ARPC5, KIF12,
ACSM3, RPL3L, KTN1, CTTN, ATP9A, HNRNPDL, SPATA31H1, RACGAP1, CCT7, TGM3, CNN1, TEX2, AGR2, FOSL2, DYNLT3, VPS26A, MACF1, RBM12, ACAD9, SRPK2, STBD1, TOP2A, MMS19, CDK1, ACTL6A,
CYBA, FAM151B, H2AC4, ARPC2, DDX21, ALDH2, TNFRSF18, GLA, SRSF6, MSN, SMAD6, ARPC1A, CS, RFX7, ADNP, NDUFS3, DES, CPSF1, CNBP, VCP, KCNG3, MYL1, TRIM28, TBKBP1, MRPS34,
ATP6V1D, HSPG2, MTPN, RPL26L1, MSH2, MUC5AC, EIF3K, MAGED1, BZW2, TECR, SSRP1, MAST4, MKI67, SNRNP40, HEBP2, RPL27A, PRP4K, SEC61A1, CLINT1, CTSH, RFC1, H2AJ, MYL12A, EPDR1, RPS12,
PIK3R4, ACTN4, TRAP1, YWHAG, CTSB, HNRNPR, RBM14, DHX9, MPP2, KIF20B, PRRC2A, MYH7B, KRT1, DENND6B, LDHA, VCAM1, ARF5, SUMO1, AURKA, YAE1, SVIL, U2AF1, PFDN2, STXBP3, FANCM,
PFN1, KRT6B, SACS, TTBK2, TIAL1, LAD1, AIMP2, P4HA2, DDX41, RAN, H2AC13, RUVBL1, ESD, RBBP7, LTV1, NFKB1, ATP5PO, ABCB1, LASP1, H2AZ2, DAB2, TNFRSF1B, HSPB1, TNK1, RPL7,
SDF4, ITSN2, VPS13D, PRR11, SF3A3, EPPK1, BAG2, SURF6, ACTN1, FCGBP, RPL35A, SPCS3, CLASP2, DNAJA2, DSC2, ARAP1, GRB2, SPTBN2, SNRPA1, SLC25A23, ANXA4, HSPA7, RFC2, KRT24, HDHD5,
KRT82, PIP, LRRFIP2, GRSF1, TPRG1L, LRRC15, TRIM11, RPP30, SIRT7, HP1BP3, RPL3, YWHAH, THOC6, HNRNPD, PRKCB, PDIA4, NUAK1, APRT, HSPA5, CLNS1A, DDX3Y, NUCLEOLIN, OPA1, GCC2, EIF3D,
TCP1, WASF2, DDX18, PKP1, TGM2, RPLP1, H2BC7, XRCC6, PRPF39, H2AC1, HAX1, FLCN, UBE2M, USP36, PDS5B, PIGK, NAPA, TPH1, NTPCR, PDE4DIP, COPG2, HSPA9, PPP1CB, KRT71, ITPR3,
PPP2CA, RIMS2, OBSL1, SUPT4H1, MTHFD1, CKB, BAIAP2L1, HMGB1, RPS28, ALDH8A1, TMED9, CHTOP, SRI, SUMO2, ARNT, USP15, CSF1, VPS51, ACTN3, PSMB4, ARHGAP1, AGO2, DHX58, POFUT2, RAB39A,
PPL, PHGDH, SUMO3, GSN, FER, OTUB1, ATP6V1B2, KIAA0319, RPS21, RPS19, ALYREF, KRI1, PIAS1, MAPK14, SLC2A1, SNRPB2, CKAP5, LARP7, ITCH, YES1, PTP4A2, SRM, BCL2L2-PABPN1, DNAAF4, ETFA,
ST6GALNAC6, SEC31A, STAU1, KRT5, SPTBN1, MRPS15, SMAP1, RPS6, FKBP1A, SFXN1, STK31, SUCLG2, UBE3C, HEBP1, PRKAB1, MTHFD1L, MCCC2, BLVRB, HUWE1, BRD10, QKI, SPCS2, HACD3, MYO1C, PLEKHH1,
SIPA1L3, NUP133, AGO3, PCBP1, C4A, RPL13A, SMU1, ARID4B, EMD, FLOT1, CDV3, PDIA6, PLRG1, GSTK1, FAM117B, FAF2, SYNPO, HSD17B3, NCOA5, MED27, AZGP1, UTRN, U2AF2, QPCT, RBM34,
NUP98, EIF1AX, SKIC8, TBL2, PRKCA, WASF1, PLOD2, PRKAG2, DIMT1, LCP1, GM2A, RELA, NIF3L1, ABCE1, MAGED2, CYP4Z2P, MRGBP, IPO7, LYZ, ERCC4, NAT1, KRT19, USP10, PDPK1, SLFN5,
LGALS7B, H1-1, LUZP2, NEDD8, GEMIN5, KRT27, MYL12B, EEF1A2, MCM2, RBMX, LACTB, GTPBP4, ANP32B, CTNNB1, HSPA6, NCOA3, NCOA7, NACA, ZZEF1, MOGS, THOC2, RPL14, SLC25A1, STOM, ASS1,
ERP44, MRPS27, TF, NONO, SQOR, TAGLN2, RTCB, RPS25, BPTF, IDH1, AGO1, AAMP, IL1B, PINX1, RPRD2, CRKL, PDCD6IP, GSTP1, IQGAP1, BCAS2, ACOX1, H2AC6, DHX15, LDHAL6A, EIF3C,
MEX3C, KRT31, IKBKE, FNTA, NPC1L1, MAPK8, CAMK1D, VSIG8, RPS10, RPN2, YME1L1, ATG5, HNRNPK, RAB5C, KRT8, NDFIP2, DCD, IMMT, SMG9, RAB35, SND1, ILK, CDC73, ANXA2, IARS1,
DOK1, FAU, PRDX3, ANK2, SERPINB4, NRDC, DENND3, KBTBD6, JUN, NDUFS8, DIAPH1, RBM25, IQGAP2, CNOT1, PEF1, NUDC, VDAC2, GIGYF1, RBM22, UTP3, SMURF1, TFG, MYO6, HIP1, MTAP,
PPRC1, GRWD1, EIF4H, HDLBP, RSL1D1, SNRPE, RPS4X, F7, LANCL1, LSM2, SEC13, NEDD4, TMX1, RPS3, CELF2, EXOSC1, PSMB6, PPP1CC, ARSB, ZNF106, AKAP8, WWP2, DHX29, DPM3, MAP3K3,
ARG1, AIFM2, FIS1, RAB3GAP2, ESYT1, NUMA1, ARHGEF1, MRPL45, NUP88, SMARCC2, CD59, CGN, FEN1, PBRM1, PRDX6, PRKCD, HK2, BRIX1, IL16, CDKN1A, SRP14, RPA1, RRP12, TYMS, UBR3,
TAGLN, CLTC, CALR, RPL6, ALDH9A1, DDB1, LRBA, PPP6R3, CDSN, CHMP2A, ITGB1, TKT, SRRT, F8, CTSD, WIPF1, LYAR, SURF4, COPG1, USP48, UBA52, PRDX4, UBB, UBR5, BCAP31,
TRPM1, RPS27A, CSTA, GANAB, KANK2, HOXA10, ANKFY1, ZRANB2, MYO18A, EEF1A1P5, SEC24A, PURB, EIF3B, TBK1, ENO1, PPP2R2B, CCT3, PADI2, SRSF2, EIF3F, SNRNP200, PLCB3, PSMC3, LYPLA2, PRPF6,
PNP, CEP250, DDX1, UBL5, CNTN5, SUB1, ACACB, EXOSC9, ANP32A, GART, KRT80, CCDC106, RPS8, MAMDC2, MAPKAPK2, ZER1, KRT7, CCT4, ANKHD1, DSC1, ICAM1, SDHA, COPS5, EIF4A3, PRKN,
PPT2, SMC4, NBPF8, ESR1, ASB2, USP39, AKAP9, SNRPA, FLOT2, ATP5F1C, ACO2, MATR3, TNPO1, ACOT13, RPS20, ZBTB40, FLG2, ACADM, COPA, MRPS22, TUFM, EDC4, PSMD12, TOGARAM1, DNAJC10,
IGF2BP1, EIF4A1, MCM4, NCCRP1, TENM3, RTRAF, GALE, CCM2L, RAI14, RALGAPA1, INTS1, PRKCI, PREPL, TTC9C, SIPA1, WDR1, SPOUT1, HYOU1, NUP93, SUPT5H, PRKAB2, DARS1, C8orf33, PAIP2, CROCC,
TPI1, UBE2N, VPS28, H2AZ1, PABPC5, PTGS2, RPS27L, RUVBL2, RPL36A, TCEAL1, AGRN, PCMT1, RPS17, PRPH, HNRNPM, OPHN1, PYGB, RPS2, AARS1, IQCB1, POP1, ZNF510, HADHA, SERBP1, SERPINH1,
MUC3A, MDH2, H2AC12, SNRNP70, KRT6A, FOXK2, EIF3H, LUC7L3, CWC15, NAE1, DCPH1, CNDP2, ACTG2, NHP2, LBX2, CBR3, HSPA1L, SH3RF1, PRKAR2A, DNAJB1, EEA1, KRT73, ESR2, PKN1, RPL28,
SELENBP1, MARK2, CACNA1G, GTF3C1, ASAH1, DSG4, PRKAR1B, PRPF3, RPL35, SLC25A13, SHMT2, RCN1, ILF3, FASN, PCBP2, ARID5B, RAB11FIP5, DLAT, COX6C, GFPT1, DDOST, KLF10, GPRC5A, ARL2, PAWR,
NDUFS1, TP53, RBBP4, PITX2, STON2, MRPL43, NT5C3B, BAZ1A, TUBGCP4, BCKDHA, KRT15, YTHDF2, YBX3, RPN1, UBL4A, PSMD9, HSP90AA2P, STK33, CLTCL1, LARS1, AP2S1, KRT3, NDRG1, KRT76, ELP6,
CAMK2G, HSD17B10, PRMT5, MYL6B, HNRNPUL1, PEBP1, MPRIP, ACTR3, MRTO4, LGALS3BP, SLC25A4, SPECC1, XRN2, HMGA1, TUBA4A, MSI2, DHX30, EIF2A, TMED2, PRDX2, MYH10, WDR11, IPO5, CNTRL, RBM39,
ATG4A, PHF6, TEX10, MTDH, THRAP3, LETM2, RARS1, MAP3K11, ACTA2, EIF3M, POLR2C, ACTR2, CHCHD2, AP2M1, MRPS21, KRT10, PHLDB3, SCIN, FBXO32, RPS15, CARM1, GABRR1, ZNF326, RPS26, SAFB2,
HAT1, ERLIN2, TP53BP1, SENP3, NIP7, PDAP1, CDK4, SNU13, GABARAPL1, RRS1, TEFM, YWHAZ, KRT35, PREX2, CCNT1, XPOT, PKP3, ZFR, SIN3A, EPS15, THOC1, MYLK2, SRP9, MLF2, PPP2R3B,
MAGEB2, ZCCHC8, ARFGEF2, STK3, EEF1E1, ALKBH7, TIMM44, MOV10, ATP2A2, PML, SMCHD1, ZC3H18, BRWD1, PPIA, SRSF1, HPRT1, SEC23B, MYH4, FTO, YAF2, IL20RA, CBX3, COPB1, CNOT4, POF1B,
ARPC3, ACP1, PDCD5, GP1BB, ZSWIM9, RANBP1, EEF1A1, POLG, CLPX, DIP2B, DNTTIP1, ATP1A2, MYO1B, HNRNPC, PALD1, PA2G4, RBM15B, DLGAP4, TFAM, MRTFA, SLC25A11, SLC3A2, H3-3A, DCAF1, RBM28,
MUC2, VASP, CAPZB, HSPE1, SNRPD2, ITGAV, PYGL, GAK, FKBP4, RAP2C, SNRPC, VAV3, NDUFA2, CCT5, TUBB4B, PMVK, SCN1A, RPS9, SMC2, NPTX2, PYCR1, MRPL44, SEC23A, PDHA1, GDI2,
MED24, DIS3, WDR5, DDR1, GALK1, S100A7, RPL15, PGM2, NCOR1, RBM47, HNRNPH2, CORO1C, LMO7, AFG3L2, PPIP5K2, IGHM, ACAD11, THEM6, RPA2, PSMB3, H2AC14, RAD50, MAPK1, RICTOR, PRPF19,
ITGB4, VAV2, PTK2B, SF3A1, PRRC2C, CBS, SF3B3, PES1, SSB, LAMB2, IMPDH2, KEAP1, CTBP1, IGF2BP3, LRP1B, SSR4, PLOD3, SHE, TNK2, PSMG1, PCNA, DNAJC13, VMAC, MAP4, RPS3A,
LRRC1, POLR2H, NPR1, PPIH, WDR45B, NUDT16L1, IDI1, AP3B1, CAVIN1, CALD1, CKAP4, AGK, SMARCB1, PGAM5, AHSA1, HCFC1, PGK1, RPS15A, RBFOX2, NAIP, GOLGB1, PAFAH1B2, E2F4, IRGQ, TTLL12,
TMEM131L, PIM1, DOK7, YLPM1, SSR1, TNFRSF1A, ARPC4, DDX5, PRH2, ABCA9, FOXC2, ATP1A1, FRMPD4, MYO1A, FERMT2, ABCD3, NDUFA9, CORO1B, CPOX, NRF1, TK1, AP2B1, G6PD, APEX1, MRPL17,
NOLC1, PYM1, CTR9, RPS7, GNB2, LGALS4, GOLGA2, ITGA4, RAE1, CEP57, ALDH1B1, ZBTB18, NHERF1, CUL2, PAN2, H2AC19, KRT75, NDUFV2, CAMKK2, SERPINB12, CDC16, RAP2B, PSPC1, TMED7, TSR1,
AP1G2, FXR2, KATNAL2, RPF2, RRBP1, GABARAP, TALDO1, CLCF1, CUL1, EIF5A2, COL8A1, NUP214, CTSA, NAA38, EEF1D, DNAJC7, VHL, MARK4, TAF2, DDX20, NSDHL, FAM120A, ATP5MG, CAB39L, WNK4,
NOC3L, RPL13AP3, GTF3C2, PIAS2, PCCB, ERH, ALDH18A1, TRAPPC3, UQCRB, RPS24, MED14, ATG16L1, MTHFD2, DNAJB11, KRT6C, DNM1L, ABLIM3, RBM4B, TNIK, GSPT1, XRCC5, TMED1, MIF, SMURF2, RPL38,
HTRA1, AP2A1, CEP76, EIF3E, DHX8, SHROOM3, HNRNPU, CFL2, IGHA1, AJAP1, GLYR1, SPCS1, TANK, SF3B4, PDHA2, RPS6KA4, NXF1, HR, NUP160, SRSF4, SGPL1, LARP1, MYH13, TMOD3, CANX,
EHHADH, MED1, NPEPPS, SLC25A10, DLD, SNRPB, KIDINS220, C1QBP, ATP5ME, CIRBP, C18orf32, PPP1CA, CUL4B, CSNK1A1, IQGAP3, TNS2, IDH2, RPS6KA3, ZNF638, PTBP1, PKM, PPP1R9B, OAT, SRSF10, VAMP8,
MSH6, TRIM25, ADAMTS20, TXN, RACK1, ILF2, CHAF1B, RPL27, SAMD9L, SMG8, TRRAP, ETV6, HSPH1, LRPPRC, CAPRIN1, UBE2NL, CDH2, PABPC1, MRPS28, FLG, FYCO1, DSP, CPNE1, MYCBP2, SERPINF1,
DST, DDX56, PGGT1B, MLLT1, RRP1B, BUB3, CSNK1A1L, DYNC1LI1, MTA2, CDC26, SNRPF, PLA2G4A, CAP1, SMARCA4, PGAM2, MAP1LC3A, RPL10L, ACTB, YBEY, SERPINB3, CNN3, NAA15, GNL2, FOXK1, RPL17,
AKAP11, HNRNPA1, H2BC15, RAB10, DDX50, PRKRA, PFKP, AKAP8L, PRKAA2, MED13, PTPN23, VPS4A, HDAC1, TUBB3, CWC27, TRIM23, IGF2R, CDK5RAP2, HSPA4, MAP3K5, MAP1S, KDM1A, NSMAF, MAPKAP1, DDX47,
MACROD1, SFPQ, EIF2AK2, ZYX, NECAP2, H1-5, FAF1, SFN, IGKV1-5, GAR1, TUBB, RAB1A, ZC3HAV1L, GPC4, PSMD4, ATM, LGALS1, BRI3BP, EZR, SMARCC1, GMPPA, PAFAH1B3, GYS1, P4HB, NEK1,
HSPA4L, RPL26, POLR1A, COA6, PKN2, H2BC21, LAMB1, H4C6, HNRNPA0, ATG4B, MCF2L2, UBA5, PRKAG1, LSM12, HOXB5, DNMT1, DPF2, RNPS1, COXFA4, MYC, PDCD6, SEC61B, RPL37A, CAD, POLR3A,
RO60, CSNK2A1, NEBL, SLC25A22, HSP90AB1, AHNAK2, ETF1, ASNS, LARP4B, MRPS35, MED4, DSG1, FSCN1, HSPA8, KRT77, ACTR1B, JUP, CFAP91, CMAS, MCM5, FLII, LAS1L, PDLIM4, SAFB, EIF2S3,
MED23, SNAP23, RFC4, PPT1, CNOT11, SYK, GTF3C3, DAGLB, MRPS5, TPM3, PTGDS, WDR18, PRPF8, ZNF740, TUBB6, TENM2, ZNF703, HEATR1, LCN12, AHCY, IDS, TUT4, MAP2K6, DOCK7, RFC3,
AZI2, DHX36, COPE, BRD8, EIF5, GYG1, CCT8, GRPEL1, DNAH2, RPL34, ATP6V1G2, SRSF9, IGF2BP2, RUNX1, EBNA1BP2, COASY, SPR, NAPG, USP9X, GMDS, SIK3, PSMD1, VPS45, ENO2, CTPS1,
HCFC2, GMPS, POLD1, MYH14, GSTM3, DBN1, H2BC9, CBR1, UBC, SAMHD1, RUNX2, QARS, VPS35, CSE1L, RPL23, LBR, POLR1E, CAMK2D, ATP5F1B, SYNGAP1, FTSJ3, PRKAR1A, CDC37, SNRPG, TUBA1A,
PSIP1, EIF3G, DYNC1I2, RPL5, WDR77, CIZ1, SACK1H, KALRN, RMDN3, ATG7, EIF2B4, RCC2, EEF1G, HDAC6, AKAP1, USP34, H2BC12L, ERBIN, OBSCN, CSMD2, EIF5B, STRAP, IGKC, IKBKG, STK10,
BUB1, SNRPD3, VTN, ZBTB1, NUP188, UGDH, DAP3, CYCS, SMARCA5, SHOC2, RSU1, ALDH3A2, MRPS2, GOLGA3, MAGEB10, CLEC11A, MAP7D1, ABCF1, TRIP12, EFTUD2, VDAC1, TMC1, APOBEC3B, HNRNPUL2, ANAPC5,
EXOSC10, SGO2, RPL19, PDXK, NFKB2, ALDOC, MED17, ESYT2, CEP170, H2AX, COMT, EIF3I, DUT, DHX16, PSMB5, KRT13, IPO4, DDA1, PSMC5, CHM, SYNCRIP, LYPLA1, CCAR1, MDN1, CAT,
NEFH, POLDIP2, VPS41, DPM1, TMPO, DNAJA1, CBFB, TFRC, GNL3, ACSM2B, PSMD2, KRT14, NCLN, STRBP, DOK6, TAOK2, RPS18, PARP12, RPL10A, ZC3HAV1, GSK3B, PSMD13, MYBBP1A, RCC1, MAP1A,
BZW1, MARK1, AAK1, MET, UQCRFS1, MARK3, PABPC3, RPL13, CNN2, CAND1, RPL24, NOM1, OXSR1, TOP2B, GPC6, COPB2, YARS1, MTRF1, RAPGEFL1, CLSTN1, TUBA1C, NAV3, TRAK1, SEPTIN7, TAF15,
MELK, PSMA6, PCBD1, GARS1, PSMD5, TERF1, HNRNPA3
